Organism: Xenopus tropicalis
Source: Gene Ontology annotations
Aspect: molecular function
Evidence codes: IEA electronic annotation; ISS sequence or structural similarity

Genes annotated directly (2):
- dis3l: enables, IEA; ISS
- eri1: enables, IEA

GO term: exoribonuclease II activity
Catalysis of the reaction: RNA + H2O = 5'-phosphomononucleotides. Cleaves RNA in the 3' to 5' direction.
Identifier: GO:0008859
Synonyms: RNase II activity
Parent terms: is a 3'-5'-RNA exonuclease activity
